# PMC7613740-EMS124720-supplement-Suppplementary Tables.xlsx-S7 ccIES-signature-Table S7 Genes Comprising Cancer Cell IES ccIES Displayed As RTT Vs NTT Up And Downregualted Seperately

Organism: Homo sapiens
Source: Enrichr library Rummagene signatures
Set type: gene sets mined from supplementary tables of open-access papers
Resource: https://rummagene.com/

Labelled up (56):
GEM JAM2 GPRC5B HMGA2 SHC2 LGALS7B ARHGAP6 PTGES IGFBP4 ADRA2A SLITRK6 SRPX2 TMEM179 DUSP9 PLXNA4 SLC14A1 WNT10A IL11 SLC6A8 GPC1 CCBE1 CTSB BMP2 LBH GREB1
ITGB3 EMB ISM1 LGALS7 PPM1L MTCL1 GOT1 ESD EML5 PKN3 GDPD1 PTGS1 TWIST2 ADSS1 PRSS12 PMAIP1 TNC RAB15 COL27A1 CPE BDNF HGF SPP1 CHST11 GRIK2
ANO1 GREM1 KIF17 ST3GAL5 CACNA2D1 SYN1

Study: PMC7613740
